# T cell receptor signaling pathway

Organism: Rattus norvegicus
Source: Rat Genome Database Pathway Ontology annotations
Evidence codes: IEA electronic annotation

T cell receptor (TCR) signaling in developing thymocytes is important for the establishment of CD4 and CD8 lineages. Mature T cells express either CD4 or CD8 co-receptors which are essential for the interaction with peptide-bound class II or class I MHC complexes to elicit CD4 T helper (Th) or CD8 cytotoxic T lymphocyte responses, respectively. In either case, T cell-initiated signaling activates the expression of genes whose products mediate these responses.

Genes annotated directly: IEA from KEGG (109):
Akt1, Akt2, Akt3, Bcl10, Card11, Cbl, Cblb, Cblc, Cd247, Cd28, Cd3d, Cd3e, Cd3g, Cd4, Cd40lg, Cd8a, Cd8b, Cdc42, Cdk4, Chp1, Chp1l1, Chp2, Chuk, Csf2, Ctla4,
Dlg1, Fos, Fyn, Grap2, Grb2, Gsk3b, Hras, Icos, Ifng, Ikbkb, Ikbkg, Il10, Il2, Il4, Il5, Itk, Jun, Kras, Lat, Lck, Lcp2, LOC120102456, Malt1, Map2k1, Map2k2,
Map2k7, Map3k14, Map3k7, Map3k8, Mapk1, Mapk11, Mapk12, Mapk13, Mapk14, Mapk3, Mapk9, Nck1, Nck2, Nfat5, Nfatc2, Nfatc3, Nfatc4, Nfkb1, Nfkbia, Nfkbib, Nfkbie, Nras, Pak1, Pak2, Pak3,
Pak4, Pak5, Pak6, Pdcd1, Pdk1, Pik3ca, Pik3cb, Pik3cd, Pik3r1, Pik3r2, Pik3r3, Pik3r5, Plcg1, Ppp3ca, Ppp3cb, Ppp3cc, Ppp3r1, Ppp3r2, Ptpn6, Ptprc, Raf1, Rasgrp1, Rela, RGD1560225, Rhoa,
Rhoal1, Sos1, Sos2, Tec, Tnf, Vav1, Vav2, Vav3, Zap70

Identifier: PW:0000821
Parent terms: is a signaling pathway in the adaptive immune response; part of cell-mediated immunity pathway
